GOBP_REGULATION_OF_TRANSLATIONAL_TERMINATION
Homo sapiens, MSigDB 2026.2.Hs, GO biological process

regulation of translational termination

Exact source: GO:0006449

Members (6):
SHFL, UPF1, JMJD4, ETF1, GSPT1, OGFOD1
